# 20208059-SuppTable1

Organism: Homo sapiens
Source: Harmonizome dataset GeneSigDB Published Gene Signatures
Set type: PubMedID
Association: gene-PubMedID associations by PubMedID of publication reporting gene signature
Measurement: association by data aggregation

Genes (9):
- DSG2 (desmoglein 2)
- ESX1 (ESX homeobox 1)
- PIWIL2 (piwi like RNA-mediated gene silencing 2)
- SOX2 (SRY-box transcription factor 2)
- LIN28B (lin-28 RNA binding posttranscriptional regulator B)
- UTF1 (undifferentiated embryonic cell transcription factor 1)
- MSI2 (musashi RNA binding protein 2)
- FGFR3 (fibroblast growth factor receptor 3)
- DDX4 (DEAD-box helicase 4)

Study: PMID:20208059
Link: http://genesigdb.org/genesigdb/signaturedetail.jsp?signatureId=20208059-SuppTable1
